deaminase activity
Schizosaccharomyces pombe, Gene Ontology annotations

Catalysis of the removal of an amino group from a substrate, producing a substituted or nonsubstituted ammonia (NH4+/NH2R).

Identifier: GO:0019239
Parent terms: is a hydrolase activity, acting on carbon-nitrogen (but not peptide) bonds
Child terms with annotated genes: adenine deaminase activity (2); adenosine deaminase activity (2); cytidine deaminase activity (1); cytosine deaminase activity (1); dCMP deaminase activity (1); 1-aminocyclopropane-1-carboxylate deaminase activity (1); diaminohydroxyphosphoribosylaminopyrimidine deaminase activity (1); guanine deaminase activity (1); adenosine-phosphate deaminase activity (1)
Aspect: molecular function
Evidence codes: IBA biological aspect of ancestor; IEA electronic annotation

Genes annotated directly (3):
- hhy1 (hydrolase): enables, IBA; IEA
- mmf1 (mitochondrial matrix protein, YjgF family protein Mmf1, reactive intermediate imine deaminase A homolog Mmf1): enables, IBA
- mmf2 (Pmf1-like isoleucine synthesis protein mmf2): enables, IBA

Genes annotated directly: enables, IEA (5):
- ada1 (adenosine deaminase Ada1)
- dcd1 (deoxycytidylate deaminase)
- dea2 (adenine deaminase Dea2)
- SPOM_SPBC1683.02 (adenine/adenosine deaminase family protein)
- SPOM_SPCC965.14C (cytosine deaminase)

Further genes annotated to more specific terms (6):
- cdd1 (cytidine deaminase Ccd1)
- gud1 (guanine deaminase)
- rib2 (bifunctional CMP deaminase family methyltransferase/riboflavin-specific deaminase)
- SPOM_SPAC922.03 (1-aminocyclopropane-1-carboxylate deaminase)
- tad1 (tRNA specific adenosine deaminase)
- tad2 (tRNA specific adenosine-34 deaminase subunit Tad2)
